Organism: Mus musculus
Source: Alliance of Genome Resources disease annotations
Evidence codes: IEA electronic annotation

Associated genes (1):
- Xk (X-linked Kx blood group antigen, Kell and VPS13A binding protein): implicated via orthology, IEA based on XK (Hsa)

Disease: McLeod syndrome
A neuroacanthocytosis characterized by absence of red blood cell Kx antigen, weak expression of Kell red blood cell antigens, acanthocytosis, compensated hemolysis, and involuntary movements that has material basis in mutation in XK on chromosome Xp21.1.
Identifier: DOID:0112107
Synonyms: MCLDS; McLeod neuroacanthocytosis syndrome; McLeod phenotype; McLeod syndrome with chronic granulomatous disease; McLeod syndrome with or without chronic granulomatous disease; Neuroacanthocytosis, McLeod Type
Parent terms: is a X-linked monogenic disease; is a neuroacanthocytosis
